outflow tract morphogenesis
Gallus gallus, Gene Ontology annotations

The process in which the anatomical structures of the outflow tract are generated and organized. The outflow tract is the portion of the heart through which blood flows into the arteries.

Identifier: GO:0003151
Parent terms: is a anatomical structure morphogenesis; part of heart morphogenesis
Child terms with annotated genes: outflow tract septum morphogenesis (16); cardiac neural crest cell development involved in outflow tract morphogenesis (3)
Aspect: biological process
Evidence codes: IEA electronic annotation

Genes annotated directly: involved in, IEA (26):
BMP4, BMPR1A, BMPR2, CTNNB1, DVL1, ELN, GJA5, HAND2, HEYL, ILK, ISL1, NOG, NOTCH1, NPY1R, NPY2R, PLXND1, PRICKLE1, RBPJ, SEMA3C, SFRP2, SOX11, TBX2, TBX20, TGFB2, ZFPM1,
ZFPM2

Further genes annotated to more specific terms (9):
PARVA SMAD6 CDC42 NRP2 GATA6 NKX2-5 LRP2 FGF8 JAG1
